# cardiocyte differentiation

Organism: Xenopus tropicalis
Source: Gene Ontology annotations
Aspect: biological process
Evidence codes: IEA electronic annotation

The process in which a relatively unspecialized cell acquires the specialized structural and/or functional features of a cell that will form part of the cardiac organ of an individual.

Genes annotated directly (1):
- myocd (myocardin): acts upstream of or within, IEA

Further genes annotated to more specific terms (13):
- nrap (nebulin related anchoring protein)
- tcap (titin-cap)
- srf (serum response factor)
- nebl (nebulette)
- obscn (obscurin, cytoskeletal calmodulin and titin-interacting RhoGEF)
- ttn (titin)
- hmcn1 (hemicentin 1)
- mylk3 (myosin light chain kinase 3)
- LOC105948415 (muscle M-line assembly protein unc-89)
- nrg1 (neuregulin 1)
- fhod3 (formin-like 3)
- speg (striated muscle enriched protein kinase)
- alpk3 (alpha kinase 3)

Identifier: GO:0035051
Synonyms: cardiac cell differentiation; heart cell differentiation
Parent terms: is a cell differentiation; part of heart development
Child terms with annotated genes: cardioblast differentiation (1); cardiac cell development (12); cardiac muscle cell differentiation (13)
